microRNA set: acute inflammatory response (GO:0002526)
Species: Homo sapiens
Database: miEAA, GO Annotations indirect mature

microRNAs (52):
- hsa-miR-1224-5p
- hsa-miR-1247-5p
- hsa-miR-1266-5p
- hsa-miR-1289
- hsa-miR-1293
- hsa-miR-3125
- hsa-miR-3157-3p
- hsa-miR-3182
- hsa-miR-3198
- hsa-miR-329-3p
- hsa-miR-362-3p
- hsa-miR-363-5p
- hsa-miR-3664-3p
- hsa-miR-3915
- hsa-miR-3916
- hsa-miR-3941
- hsa-miR-4290
- hsa-miR-4294
- hsa-miR-4303
- hsa-miR-4309
- hsa-miR-4421
- hsa-miR-4433a-3p
- hsa-miR-4436b-5p
- hsa-miR-4476
- hsa-miR-4483
- hsa-miR-4518
- hsa-miR-4682
- hsa-miR-4689
- hsa-miR-4751
- hsa-miR-4768-3p
- hsa-miR-4796-5p
- hsa-miR-483-3p
- hsa-miR-5004-5p
- hsa-miR-526b-5p
- hsa-miR-5699-3p
- hsa-miR-603
- hsa-miR-6745
- hsa-miR-6748-3p
- hsa-miR-6748-5p
- hsa-miR-6756-5p
- hsa-miR-6766-5p
- hsa-miR-6769a-5p
- hsa-miR-6769b-5p
- hsa-miR-6777-3p
- hsa-miR-6858-5p
- hsa-miR-6859-5p
- hsa-miR-6869-5p
- hsa-miR-6876-5p
- hsa-miR-6880-5p
- hsa-miR-8485
- hsa-miR-874-3p
- hsa-miR-924
